Organism: Mus musculus
Source: CellMarker 2.0
Tissue: Spleen
Condition: normal

Marker genes (2):
- Igkv14-126 (immunoglobulin kappa variable 14-126): reported as IgM; experiment (PMID 34435359)
- Ptprc (protein tyrosine phosphatase receptor type C): reported as B220; experiment (PMID 34435359)

Cell type: Immature B cell, Spleen
Cell Ontology: CL:0000816
Papers: LncRNA00492 is required for marginal zone B-cell development. Immunology 2021 (PMID 34435359)
